# tradd

Organism: Homo sapiens
Source: Harmonizome dataset GeneRIF Biological Term Annotations
Set type: biological term
Association: gene-biological term associations from literature-supported statements describing functions of genes
Measurement: association by literature curation

TNFRSF1A-associated via death domain. The protein encoded by this gene is a death domain containing adaptor molecule that interacts with TNFRSF1A/TNFR1 and mediates programmed cell death signaling and NF-kappaB activation. This protein binds adaptor protein TRAF2, reduces the recruitment of inhibitor-of-apoptosis proteins (IAPs) by TRAF2, and thus suppresses TRAF2 mediated apoptosis. This protein can also interact with receptor TNFRSF6/FAS and adaptor protein FADD/MORT1, and is involved in the Fas-induced cell death pathway. [provided by RefSeq, Jul 2008] (NCBI Entrez Gene Database, 8717)

Genes (17):
FADD, PAK4, TRADD, TNF, NGFR, RIPK1, KRT14, STAP2, AIMP1, APBB2, TNFAIP3, TP53, AKT1, NFKB1, TMC8, TNFRSF1A, TRIP12
